Organism: Mus musculus (genes given as human orthologs)
Source: Harmonizome dataset ChEA Transcription Factor Binding Site Profiles
Set type: transcription factor binding site profile
Association: gene-transcription factor binding site profile associations from low-throughput or high-throughput transcription factor functional studies
Measurement: association by data aggregation

Genes (3127):
NDUFB4 TENM4 EED SAXO6 PARP4 COL6A4P1 CDCA5 CYP7B1 RSU1 MLF2 ALDOA AMACR KIZ CWC27 PRDM2 SLC33A1 EXOSC2 MTA2 KIF13A METTL2A SKIC8 TRMT1L RAB3GAP1 RND3 NUFIP1
RBM20 BMF MAP4K1 PMS1 CNEP1R1 NUP153 CSNK1G1 HSPA4 ZNF726 PAPOLA HSPB1 SEC61G CAMK1D LMO7 PRR5 ODR4 DMAC2 PTPRJ PTP4A2 OTUD4 POT1 NAAA CHMP4C ENAH SRP19
GSK3B LURAP1 CCDC150 SBDS ENO1 PCDH1 RXFP4 SFXN3 DPH6 ENOX1 EYA3 DDX24 UCK2 COQ3 TUFM MYL1 BRF2 WWC1 VAMP4 MTG1 PNN SYNGR2 SLC25A4 SLC25A32 CSRNP1
STX8 HECTD1 LIF USP44 PADI2 CDC42EP3 CLIP1 DDX10 UFC1 PDK3 OCLN OIT3 ETNK1 MRPL14 SF3A3 KAT7 SPACA3 CMPK1 SPC25 FASN NAA30 SLC2A7 MIR23A ZCCHC7 PTS
NCBP3 CIMIP6 ZBTB6 GLIS3 XPNPEP1 NUBP1 ZDHHC7 RPS24 PHYHIPL HMGA2 MAP1B C1orf216 MRPS15 GAS5 ARSK HLA-A RD3 E2F8 PEX13 TEX2 RIC8B FAM8A1 TNK2 FKBP14 ANKRD34A
RMND5A ARL2BP ADGRA2 APOBEC3B DDX52 CWC22 ESYT2 FBXO25 OTX2-AS1 SRL HEXIM1 NIPSNAP1 PLXNB3 PRORSD1P ATG7 AGGF1 UBC MRPS30 CHEK2 MIA2 TTLL12 PSD4 NUP35 DNAAF6 G2E3
GATC SLC35C1 DMAP1 CPSF2 PLA2G7 ATP10A WDR77 CCDC124 MYLIP RPS17 TNPO1 TGS1 UQCRB ZNF184 CHCHD2 TAF15 MATN2 ZW10 SF3B3 ARHGAP42 FAM156A EVA1B CLDN14 TPRA1 PEX14
SLC25A23 RTCA ST8SIA1 SLC6A1 ABRACL PLA2G10 BAG4 SIRT6 BLTP3A OMP RPL3L MAD2L2 ARSG HIKESHI CPNE9 MSH3 NDUFB7 RCN1 DPM2 STOML2 MBIP CDC23 SRSF5 ATP6V1F POLB
MGMT OXSR1 RFX3 MRPL19 FBXO47 C17orf100 ZBTB7C LMTK2 USP46 CACNA1A DUOXA1 DEDD CAPNS1 AP4E1 SLC4A8 CENPW EPB41L4A SYT4 IER2 CSPP1 COMMD1 MPZL1 GEMIN6 PCK1 FLNA
WASL RBM8A CDK20 PYGO2 SLC4A5 RTN4IP1 INSM1 SIPA1L3 GCDH HDDC2 CALCA PPTC7 SPEN ADAP1 EHD3 IFT46 POLR2E MTIF3 ADAR NDFIP1 NSFL1C MAP2K6 PIH1D2 SHLD1 CLNS1A
RHBDD1 PDS5A TMEM154 TEP1 ISY1 ITPR2 ZNF287 YPEL2 CLK4 BCOR ZFP64 RBMXL2 FLVCR2 TBCD MATCAP2 TNRC6A FBXO8 RC3H2 MICAL1 LRP12 RTEL1 GIT1 TMEM167A TMEM144 HYAL2
HINFP LSM6 GRHL2 RPLP2 SMTN UBOX5 CNKSR3 PAWR C18ORF21 RAB4A MIR9-1 HSPA8 FNDC11 TCF7L1 GLB1L DUSP4 ST3GAL2 CLOCK DHX33 PBXIP1 HS3ST3B1 PAGR1 ZMAT5 EBNA1BP2 SLC22A12
GNG2 SNAPC3 USP19 GOLGB1 ITGB3 RB1CC1 PSMA6 EIF4E2 SPATA17 CHPT1 TACC3 SHC3 CPEB3 SRGAP2 C18orf54 COL18A1 POLR1F SNX12 PLK4 SUGCT TFF3 AAAS AOPEP CXCL17 TIPIN
LPAR5 PPID ATG101 PSMG4 FKTN MIR205 FER OTUD7B BARD1 TMEM59 POPDC2 C19orf12 MSRA MTA3 GLRX EIF2S3 ADGRL2 DEPDC7 TARS2 NGF ARF3 USP15 ADAM12 GCNT1 PIRT
RMI2 LRRN2 LGALS9 TAF6 CTCF PRSS8 NUP107 EPM2AIP1 RANGRF NUAK2 C11orf96 TSPYL2 FBXO46 RPTOR CCM2 NAPEPLD TMEM170B CD38 HSD17B10 PLRG1 OTUB2 CHST3 OGT ZNF213 RPS4X
AFG2A ZNF169 RBBP5 KSR1 PRKAB1 PPIP5K2 GRK2 SKIL VPS33A GPR35 SCD5 AJAP1 CDR2 UBAC1 MELK IRAG1 CALU NOP53 LDAF1 SLC25A19 EMB EIF1AY MRPL37 USO1 SLMAP
THUMPD1 SERINC3 MED17 MANEA STK11IP GALNT7 LRCH1 POLN TMCO5A PGAP1 RCCD1 CDO1 TCF12 LMBRD1 MLH3 NRXN2 RYBP SDHD RERG FGL2 CRH DCLK2 ADCY3 NUP54 RANBP6
TADA1 REV3L GAP43 ZNG1A CCPG1 PRMT8 GSX1 WDR62 KATNA1 STK40 CDC7 ZKSCAN5 AIMP2 HSD17B12 C1orf74 MAFF ACP2 EIF2B2 GORAB GSS SNORD58B DGUOK DLEU2 CD14 EXO1
H4C11 FOXN3 PRDX6 TNPO3 PIP5K1A WHAMM LEPROT NR2C2AP SAMTOR MRPL58 FADS1 ERP27 IFNGR1 UBXN8 CHD1L TMEM11 SLC25A1 PARP1 RIOK1 YES1 BAMBI BORCS6 ERCC6L TNFSF11 SCPEP1
MICU3 INIP NUBPL GLT8D1 CDYL2 NOL12 POLD3 STON1 GPN2 KTI12 KATNAL1 TNRC18 EDC4 MIR15A PREP PKNOX2 YAE1 DNAJB9 CTR9 AGO2 SCRN2 IQGAP2 MOB1A RB1 BET1
HSD17B11 YY1 IFFO1 MIR302B SVIP CLMB SERPINF1 FOXN2 CLYBL CDH6 RPL38 UBXN10 HABP4 SS18L2 DENND2C CDK13 PIK3R1 CAMKMT MIR148A SELENOW NAA25 ANKRD35 TAOK2 SIX5 SLC7A7
ZCCHC10 SMC4 RREB1 FUT9 PTPRK SSR3 ME2 UROS HIBADH ACBD5 APLF GRIPAP1 ID4 DLST SNF8 ANGEL2 CTNNB1 MIR218-2 SAMD12 ZNF655 PEF1 GFRA1 MDH1 RALGAPB GNAS
FAF1 FAM3D RSPRY1 EMC2 TRIM2 TPD52L1 MCCC1 FBXL19 HTATSF1 FBXL21P TRAPPC5 LAMTOR5 SLC16A3 SNTA1 KITLG BPGM FAM50B EYA1 HPS3 RASSF3 PPP2R3C SYS1 TOR3A SGCE PRICKLE2
ZNF281 ZNF644 TMC1 TTC7B ATP2B4 VCAN NOTCH2 ZNF516 RPS10 SELENBP1 EIF6 SORL1 MPV17L METTL21A NABP1 FCHO2 POU3F1 KLHDC8A NUP43 ZSWIM9 RABL2A IDO1 RPL27A MRPL44 SULF1
TRPS1 CMKLR1 TMEM91 YIPF6 PDLIM5 THPO TMEM47 OXGR1 MIR760 RBL1 CYP4F3 COG6 ADGRE5 MLEC PRKDC DPEP2 SLC9A1 CLDN11 ZNF518A PALM2AKAP2 SHISA4 ECHS1 DNMBP ETV5 AKR1D1
ZCCHC24 SIRT3 ITPRID1 KLF5 GNL3 CLTB HEXD ZBTB49 PES1 MIR582 LIG3 SASS6 BTF3L4 CARM1 ZCCHC9 MS4A10 MCL1 PHF2 CTF1 SLC13A5 RIGI VPS35L ACTN1 LMAN2 SDC1
KCNJ6 ATP5MF REEP4 DOCK5 NEDD9 LDLRAD3 SLC2A8 ZNF426 DUSP11 ECT2 CRLS1 TRMT6 DDX39B GDE1 BUD13 MIR129-1 KRTCAP2 HMG20A IFNA4 ZKSCAN8 NSUN3 ZBTB41 ELAVL4 CMTM6 CDH13
BCAS2 LETM2 PPM1H A4GALT NARS1 ADGRA3 HEG1 MLLT6 ENTREP2 ADAMTSL1 CNPY1 TSPAN4 METTL3 SLC25A22 HESX1 ACSF3 OLFML3 SGO2 NCOA4 SOWAHC ARL4D WDR75 PKDCC KIF2C RASSF10
RBMX2 QSOX1 SLX4 ZNF322 CFL1 PROSER2 KLF9 ABHD2 TLN1 CCDC66 MCPH1 LY6G6E HEBP2 MLX C1QL2 PDZD4 SULF2 RPL35A SCNM1 PLCL2 RPL31 ANAPC1 ZNF462 ILDR1 VEGFC
POMP CA13 ZDHHC5 COX7A2 EPPIN DHRS7 IPO5 AP1M1 DNAJC24 ADNP IFITM2 KDM3A MINDY2 PPP2R5C SERBP1 RBBP8 METTL1 CAVIN4 LTV1 PDXDC1 NEUROD1 FEZ1 TIAM2 CD2BP2 CMTM5
VAT1L KDM6A TAF3 LRTOMT FAM199X DCAF12 ERBIN FAIM SPIC F3 ST3GAL6 SKOR1 EGR1 UPF3B SEC22A KCNH2 AIMP1 FZD7 RPS12 MAML1 GART SBF1 HDHD5 NVL IGHMBP2
DIPK1B SPDL1 PRKAA1 NSUN2 SLC29A2 NEMF BCAR1 RFC1 RPL9 NHERF1 LUZP1 KIF21B BBS12 FDXACB1 SMG8 ELMO1 PARS2 SYNJ2 CCS F2RL1 CHORDC1 TAF1D CDKL4 MARCKS UFM1
NFATC4 R3HCC1 CLEC16A BTG3 PRDM1 FGFBP1 FLT1 MTAP SLC4A9 PCLAF RWDD1 WDR31 SNORD65 CYP46A1 TMEM203 NSD1 CDKN3 PGM3 PSMG3 SLC66A2 LAX1 CDIN1 PUM3 SNRNP35 ANAPC13
SMARCAL1 HUNK ISM1 UNC50 TPD52L2 CASD1 NDUFS4 GJB4 VANGL1 PRKAG1 SLC37A1 SIPA1L2 TMX1 XAB2 CDIPT CGGBP1 PDE6A C8orf33 PAK1IP1 SH3BP5L MAP4K4 ZCCHC3 AGPS TGIF1 HOXB13
KNL1 RIOK2 POLM TMEM18 MAGOHB H2AZ2 ASAH2 ZFP37 SPMAP1 NIBAN2 SLC60A2 MOBP SLC9B1 NTRK2 PPP2R2D GALK2 GSTA4 PHAF1 SPRY4 MED4 CRCP ACKR1 SFPQ BYSL COX10
COXFA4 RHOU ATF2 HSPA4L TBCEL SEC62 PGRMC2 TFIP11 DRD3 SNX24 RAB3GAP2 RPL8 PLEKHM3 TRIR CYB5A CHD9 RAB21 TMPRSS5 COPS8 NUAK1 HSDL2 EVA1C UBE4A PTPN21 C8orf76
DHX15 GJB3 TASOR KIRREL1 CREG2 AKR1B1 KXD1 RFC2 NOPCHAP1 KLHDC9 PUS3 MGA CCDC85C LIPC TRUB1 GPR180 ARHGAP32 LDB1 TMEM126A TMEM42 REXO1 PCDHGA2 IQGAP1 FUBP3 PLEKHG1
FAH TPD52 ROR2 DLL3 HYCC2 MED23 GABPB2 TSHZ3 UBR3 TRH HPN SDHAF3 TBP DIPK2A ATL2 TFCP2L1 KDM5B TRIM8 INHBB SLC23A2 CCDC77 INO80D FKBP1A RNF157 MLLT10
C10orf53 POM121L2 MRPL48 ERCC3 METTL13 RPS27A C2orf42 LARP1B CIDEA MTUS1 MANBA MTHFD1L ARL15 MMS22L SNRPF CD47 TXNDC17 U2AF1L4 THNSL1 HERC1 ARL6IP5 PPT2 CCNE1 COA4 MAX
LIFR MRPL15 IGSF9B CR1L TACC2 RABGAP1L MRPS9 PNPO TM9SF1 CASZ1 INAVA SIGIRR RAPGEFL1 ZFC3H1 KIAA1143 FARP2 KLHL20 MYO1E GJB1 CTIF IDUA MAIP1 RANBP9 IRF2BPL HELB
FAM174B YWHAH LYSMD2 INTS14 A3GALT2 FAM162A TCIM TMEM106C INMT GAS6 RUNX3 MRPL33 ARHGAP44 HIGD2A PGPEP1 TMEM26 DNAJC6 NICN1 SUN1 TRAPPC12 VWF DPPA2 ZNF546 ARB2A WDTC1
SCAMP5 CEP112 FNTB ZFP57 TP53 CDC14B GGTA1P TSKU DEF8 ARHGAP18 MTHFR KLHL27 GNAI2 OSTC PLCG2 INPP5A TRIL EPHA2 CABIN1 FBXW9 IDI1 SMARCE1 NIPSNAP3B ZMYND8 TOM1L2
TRIM7 NXT1 PVT1 TJAP1 ALKBH1 HSPA13 KLHL8 RFT1 PSMA2 MPP7 PCGF1 CELSR3 BNIP5 CTTNBP2NL LPAR1 ETV3 BTN1A1 TET2 ITPKC NUDC MMP25 FAM81A CENATAC ATF7IP2 MIR210
ISL1 ARHGEF2 EFCAB14 TMEM100 MYO18B PAN2 QARS TNPO2 TTC32 DAPK1 ARHGAP17 UBL3 TALDO1 PPP1R37 MACROH2A1 GAD1 MAP3K9 ENC1 FCF1 WDR37 PGM2L1 TCERG1L BMP4 TUBA4A RNASEH1
ZNF148 SOCS5 WSB2 CITED1 PPP1R21 PRPF38A MRPS33 TMA16 SYNDIG1 COQ8B FRYL UGGT1 TRIM35 CPSF1 POC5 TEAD1 GRPEL2 ACTR1B SAMD7 PIK3CB IFITM1 ZNF613 WDR36 CRIPTO HIF3A
NFE2L3 HOXB1 EZH1 DECR2 H3-3A KLRB1 PTK2B YARS1 ARHGEF40 MAML2 SSR4 USB1 NDUFB6 SEMA6C ALG14 SMYD2 RSL1D1 TP73 PLAC8 CCND1 CYP4F8 GTF2E2 ZNF585A SLC35G1 EIF1AD
HSD17B4 C4orf51 CBX5 SLC5A1 SPESP1 TUBGCP6 PFDN6 NELFB PBK NFE2L2 TMCO1 CAPG SMARCD1 KPNA2 PTPN18 TCF3 SPTBN1 SNORA24 ZNF704 HHEX TMEM186 UBTD1 HGSNAT SRPRB GOLGA3
NET1 PISD CCP110 IL6ST TMEM38B NTMT1 ZFAT RBM4 FLNC RELA ARID1B PCNX2 OSTF1 MYL12B INTU PHOSPHO2 RAD17 TMEM109 RNF114 CERS3 SMAD7 BRSK1 NOXO1 CEBPD FZD8
ARPC3 GPX8 EHD4 COX18 ZSCAN10 SPATA7 RIMBP3 EPHX2 TLE4 NMNAT3 WSCD1 CHCHD1 CBX2 IMPA1 KIF13B ZBTB45 DCP1B MRPL42 LAMC1 LMNA MIR130A DNAJC3 CERS6 HADH ARHGAP23
SCHIP1 ZNRF1 ELOF1 MOB4 RBPMS MRPS23 TNS3 LGALS12 PHF21B MAPT MDGA1 TARS3 NHLRC3 C1orf52 ITGB1 FANCG SUGT1 TMEM229A GSTZ1 UBE2I LZTFL1 HSPB8 CABP1 SUSD5 GRIK4
MARS1 LEKR1 ZNF219 ATP2A2 F2RL2 RPL39 JAM2 WDR54 SLC22A23 FBXO38 SLC30A9 RPS13 AGO3 RNF135 FAM114A2 IER5L SIX6 NPTX1 CEP162 MYCN DNAJC7 SEMA4B MRPL55 CLTA ADRB1
DCTN6 SHE PCDHGA1 FGGY SPSB2 NCAPD3 NDC80 ATF6 LRRC49 DLAT VGLL3 GOSR2 PRKCZ NFYC ATP1B1 TSPYL1 TTN AFTPH TEX44 KAT2A CCDC89 ATXN7L3B PDCD5 WDR89 MIRLET7I
ZNF24 SENP2 PLCD3 BCKDK MKRN3 XPO6 SLC39A10 ENOPH1 ZNF518B SLC10A7 MAVS TIAM1 RBM28 POLR2J DDX1 ZMYM5 ATP9B GFOD1 WDR76 TRMT61B UQCC3 SWAP70 UBE2S BNIP1 CTDSPL
UBXN7 AP3B1 TTF2 PAFAH1B3 SUSD2 PARD6B SFRP1 CDC5L NIP7 RAI1 LGALS8 ZNF511 USP39 STT3B EIF3A ARMC10 RAB39A MED13L TIGAR NDUFV1 MOS SLC13A4 C5orf34 GPRC5C PNO1
GPN1 RANGAP1 AURKAIP1 NKAIN4 C14orf39 POU5F1 STX16 ATF7 NCAPG RBM26 RPL37A KCNQ3 TRUB2 FOXRED1 C9orf152 CYP2S1 PYGO1 HIPK3 ZNF664 RPS6KA2 NUDT12 UCP1 CEP57L1 LAMTOR4 ATP9A
THG1L ST14 CRADD IRAK1 EGLN3 FBXO3 XPO1 CD300A MSRB2 TRAPPC11 SERINC5 HOXA1 TWIST1 TRPC6 GINS1 HAND1 STK38 MGAT3 SLC26A6 CIRSR HEATR1 TGM1 TSPAN9 IRF2BP2 SMARCC2
LEF1 LASP1 FANCA LRRC27 ITPRIPL1 LSM5 LIPH UTF1 ATP5MG SLC4A7 CHD1 IFT70B APOL2 SAA2 NPTXR RPL23A CFLAR SALL4 MACF1 PIK3C3 ADK JARID2 ATG12 NUP85 HCFC1R1
WDR33 RIPPLY1 SCGB1A1 RPL11 NDUFAF1 OAT COX14 GJC1 RINT1 RASL11B PLPBP TIMM22 NOSIP TAGLN2 CCNG2 CXorf38 ASAP2 TUBA1A NAA35 COX7A2L GOLGA7B ACSL1 IKZF5 HOMER1 RIN2
DENND3 UQCRH PHLDA1 MCC C17orf67 ANKRD33 CENPV ELF2 PSMD6 TNNT2 PPM1F SCARNA2 SLC35H1 TMEM260 ZNF780A TEX14 RNPS1 ZNF740 PRKCI CA4 P4HA1 VPS50 PSMD2 P4HA3 GPX5
TOMM5 OSBPL1A ELMOD2 BIN3 ZSCAN2 TLX1 MPPED2 NFKBIL1 RASGRP2 ZWINT SPDYA SLC38A2 EPHA3 LMBR1L PRDM9 MTDH FOXP4 CFAP418 TBL1X PKD2L2 SRSF3 RPL6 RPS5 APPL2 METTL15
SLC4A11 CDK12 UBE2D2 EIF4E3 DICER1 MIB2 STK11 PGD AKR1A1 IDH3B PHOSPHO1 ITPK1 YBX3 SSC5D MAP3K8 CSE1L POLR3GL PIK3C2B TSR3 AP3M2 NKAPL MPHOSPH8 HDGF TRIO NMT1
MTCL3 NF2 ATF7IP TAF11 ATL1 EIF2B3 IPO11 LDHB SNTB2 EFEMP2 DHCR7 APBB2 CALM1 DLG1 RPP30 PTPN12 ETFA C16orf95 TAF7 THAP7 SLC25A43 TOP3A DDX31 ELOC LRRTM3
PAK1 NOL10 MRE11 WDR11 LUC7L CHD7 PLEKHF2 ATP5F1A NFU1 ZNHIT6 CACHD1 SHCBP1 FERMT2 GNB2 PTPMT1 LAMC2 DERL1 TNFSF12-TNFSF13 CHODL LAS1L DHH DNAJC19 TRIM27 GFM2 RBM25
APOE EIF3G TRIM72 RAB19 RFK MIEF2 UVRAG IGSF3 ADH5 PDE8A TM2D1 KCTD3 MDN1 SH3GL3 PRDM14 FOXH1 SH2D1A SINHCAF MSX2 SLC38A7 CDC42EP4 ATP1B3 CDCA7 FRS3 ATG14
TMEM138 BACH2 RPL28 CCDC146 CSTPP1 RIT2 FTO GZF1 PLA1A CDK5RAP3 TEDC2 CDK2 IL12A IER3IP1 CALM2 KAT6A ERRFI1 MISO1 RTKN SPRY2 DNTTIP2 RPA3 TUBA1C TIPRL RAB12
GCNT2 CCDC25 RFX7 N4BP1 ING3 TTI1 TRPM1 RANBP17 CFAP119 NDUFB11 ZNF18 GABPB1 DCPS IL15 TNFSF10 ZNF7 SDAD1 RTTN C14orf119 CRNKL1 ARK2C PRPF40A GBX2 RNF19A DPY19L1
SP3 PPP1R9A PDLIM1 MTPN MOG SLC15A1 LRR1 HADHA SCYL2 CFAP97 SP8 KIF20B ZNF14 GTF2A1L VDAC1 ARMC3 ZNF414 MRTO4 MTF1 HLTF NUSAP1 FGR TPM3 LZTS1 HAP1
TST CATSPER3 DEPDC1B COPS4 AKAP12 SLC35B4 CDK7 AKR1E2 EHHADH MFN2 INTS4 TRAIP PGAP6 PHB2 BTG1 APOL6 ATP5PO RAB11A SLC45A1 MEG3 WDR1 SRSF11 CCDC167 TBX3 ARL5B
VPS72 YTHDC2 NEK3 COX7B EEF1A1 CYRIB STAG1 TTLL1 PAQR3 SLC6A5 ASL PARPBP CD68 USP38 TXN2 PPP2R5A COQ2 KLF13 PM20D1 VPS13B BLNK ATAD1 FDXR VAMP8 SOD1
RIC8A SPIN1 WIPI1 MTX2 SMU1 MIR99B DDX55 CCDC136 GPR37L1 NOSTRIN CLIC4 ZNF428 BRCA2 TEX9 TMEM222 TCTN1 CNIH1 GPR19 SPACA7 FBXO15 TCEA1 TRIM25 EIF1AX CRYL1 ZNF473
RPL41 KDM8 ATG4D STIM1 BATF RMND5B XBP1 ATMIN MAPKAPK2 LIMCH1 TMEM101 TLE1 BUB1 EMC4 IL17RD IGBP1 TCFL5 SMIM12 CRB2 ALKBH3 KLHL11 ZDHHC16 RSPH3 MCU ZC3H12A
LMCD1 DRC1 TMEM40 MSANTD4 RHEBL1 GMFB GJA4 NAP1L4 ASAP3 RNF32 DIDO1 G3BP2 TAPBPL YIPF5 FBXO24 ABI3 KBTBD6 POP7 PDE12 CCDC6 PLEKHG3 TFAP4 ATP11B MED25 SAAL1
EIF4B DAG1 SPTY2D1 OSBPL9 KLHDC10 PPOX ADGRL1 IMMP1L WDR13 ODAPH ATRIP PRR14 SLC46A3 SLC4A3 DAB2IP UTP23 DRC8 FBXO36 PLTP ABHD10 PRSS22 SEMA3E DSCAML1 YIPF3 LRBA
WDR45 PODXL GBX1 CDC42BPB RBX1 FUCA2 WDR18 NACC2 LARS2 AKIRIN2 MAP4K3 RFC3 TNIP3 PPP6C FOXF2 CPNE5 PQBP1 NKX2-8 MAGOH ANAPC7 CORO7 PANX1 CCNT1 PTPN14 RPF1
TRAF1 SMC2 AHDC1 CRYGN MRPL27 RPL24 DDX20 PHF11 CLUH KLF3 DSTN BIVM PYM1 ZNF729 RPS27L B3GNT6 METTL14 USP45 RTKN2 THOC5 NUP205 OSM FTSJ1 MEIS1 TAFA4
LAMA5 MIDEAS MRPL20 GADD45A BCL2L11 FAN1 MTREX ASCC2 TNFRSF13C ETV6 CD86 LARS1 SFSWAP ETS2 PLXND1 DYNLL2 PAK3 JMJD7 RFX5 RC3H1 C9orf50 MRPL46 AP3B2 ACTN4 PSMD3
TMEM167B TAPT1 CIZ1 GADD45G SFMBT2 FOXN4 MANBAL KIFC3 SPACA9 MCTP2 OLFML2A AIFM1 METTL18 DYSF EIF3B ADIPOQ KRCC1 ECHDC1 GSX2 FAM193A MPLKIP TARDBP STPG2 DAGLB CCDC85A
TTC3 NEK4 EIF3H BTF3 ST8SIA6 BCAM CTNND1 RFX4 LTO1 RPL36 MNAT1 RBM22 SERTAD4 GOT1 SNX33 ERBB3 MTHFD2 SMARCAD1 KCTD4 STK24 NUP210L RTN4RL1 CCDC158 FETUB LARP4
MTPAP ZC3HC1 EEF1AKMT2 CSTF2T KCTD12 ITCH TBC1D1 FIRRM CCDC198 SLC4A1 CARHSP1 SDHC DDX3X SLC71A2 LRPPRC PXYLP1 MPI CBLL1 MZF1 IQCK ERH IST1 KANK4 AUNIP NFATC3
ZDHHC13 GTPBP8 PHPT1 BLCAP DUSP19 ADISSP ENPP3 C2orf81 TUBA1B CDIP1 PLEKHA5 ELP1 OAZ2 RAPGEF1 CFAP298 SGTB TTC14 PHC1 HARBI1 RWDD2B MTMR10 ACTR6 ARFRP1 GINS3 IZUMO1R
TMEM44 ZNF665 LRRC2 SLC43A1 GPATCH1 RHOT1 USE1 CHMP6 ABCD1 HK1 PYROXD1 DPYSL3 PSMC4 DIMT1 PDCL3 TRIB1 ITGB5 POLE3 ORC2 CCR4 SNHG6 CIAO2B INPP5K POLI EPHA4
GALNT10 PIM1 CHMP2B RBPJ NINJ2 RPL7L1 KLF12 MIR199B FZD10 C16orf78 CENPI COMMD10 SEC23B HOPX GCSH GRHL3 RRAGA FDX1 KDM5A DCTD PKD2 UBAP2 ST8SIA3 EIF5A LGR4
TPT1 NR2C1 DLC1 NUDT5 TMEM87A GJA1 SHQ1 GLYCTK FLCN SLC12A6 SYPL2 SCN3B TMBIM4 CLDN3 CCDC57 MINDY3 MED6 TOB2 ZNF764 NXPH1 ANKRD55 DNM2 API5 NDUFA5 RRP1
EFNB2 NOP10 DLGAP3 ADAM23 NEK11 SSU72 ATG16L1 LBX1 CHRNA9 SLC6A8 IFT122 ZNF565 ROCK2 MYOF HINT3 MEP1B WDR81 COP1 CFTR MIR190A GDAP1 MTCL1 SRC CREB3L1 RPS3A
TMEM41B SNX18 LIMS1 CYB5B LRMDA TTLL5 RBM43 H2AB1 ACSF2 ZYG11B XRN2 GFM1 TOP2B STAM ATP10D ZC4H2 RPRD1B LZTR1 CFAP263 CYFIP1 MAP3K7 ZKSCAN3 SCAMP3 LRP5 CCNA1
TFB1M PSMF1 PIK3CD ESR2 XYLT1 NRP2 KLC2 PCM1 HIPK1 WDR47 EEA1 STARD7 PIGV ZNF638 ARL5C ARMC1 ZNF502 TMEM60 RIOK3 ATP1A1 NOL11 EPAS1 GLE1 ASNS TBC1D2
MCMBP CD96 ZNF2 CDT1 TULP1 FNBP1 DENND4B ZNF710 PRMT1 MTF2 CASK GTF2F1 GRB7 INVS TSPAN33 RBM39 NDUFA12 TRMT10A SNRPD3 NDUFA2 DPP4 CIAO2A NDUFC2 KIF18B LSG1
TSACC AARSD1 TYW2 ZMYM4 SHKBP1 TMTC3 FBXW2 DHX40 SEC13 TPP2 ENTREP1 GUK1 LIN28B RARS2 FGFBP3 KLF2 MIEF1 KAT8 RBM17 PPWD1 CD180 TUBB2B FASTKD2 IAH1 LY86
C11orf71 CAST KIAA0586 PTGDR NUCB2 ZNF324 RBM45 ZNF263 ANGEL1 SSBP1 COX6C RRM2 ANAPC16 ARPC2 SAP30BP IDH2 PHETA1 TMEM33 SLC25A17 CDK11B RPS25 SNX14 DOK5 PDGFRL KDM7A
MATCAP1 C18orf32 RANBP10 ATP6V0A1 OTX1 DENND10 MAGEE2 GTPBP4 CASQ2 TXNDC5 TLL1 PLEKHD1 FBXO22 DUSP14 CLBA1 OR5V1 IFT70A KCNN2 FKBP3 LCK PINX1 ARHGEF7 RGP1 KAZN CXXC5
SGK1 ULK4 DHRS7B DSN1 CCDC33 MED24 UNC5B ENDOV SENP5 GLRX2 DNAH6 CENPE MALSU1 TESK1 SNX19 FRMD4B LY75 CEP83 SLC46A2 RNF20 TTC39B CD55 KCNJ2 SLX1B HEXB
LLGL1 CADM1 ASB4 PYCARD RCOR1 GNPDA1 CX3CL1 GRWD1 EFCAB7 PTGFRN DPH1 MTMR9 ATXN7L1 EBF1 MEN1 ILRUN CENPA UBL5 AQR C9orf72 LRRC57 PPP4R3B GADD45B TTF1 RTN1
DCP1A KLHL25 ACER2 SEC11C EN1 POLR2D DHX30 DACT1 DAP3 DERL3 BRWD1 F11 ZBTB2 VPS26C COPE RPL36A AMPD3 ZNF3 MTFR2 TATDN2 ATP5PD ARHGAP11A TANGO6 EXOG TCOF1
SCO1 ZMPSTE24 XRN1 NFAT5 PPM1A IFIT2 LPAR6 MYB ERCC6 MSANTD3 MRRF HEATR6 SERINC1 STC2 IFT56 PRKCD SOX4 MCRS1 FAM110B TBCE PDE4DIP SRD5A3 ZNF827 ZNF583 RASSF6
NHP2 SP7 PIAS3 CENPS PGAP2 PAX2 GFPT2 ARL13B TOMM6 FARSB MORN1 ADSL EIF2AK1 MME LARGE1 CSPG5 TUG1 LMNB1 COG2 ABL2 DCUN1D3 BTBD19 INO80 IGF2BP1 KIF22
MALAT1 POLR2M BICD2 PLAGL1 TMEM80 CDYL ZNHIT3 CDK3 STAT1 KHDC3L LATS2 BMAL1 ITM2B VANGL2 RELL1 TSPAN31 PRKRIP1 ZNF688 ADAT3 PDGFC NPEPPS LRRN3 NAMPT CFAP44 ANKRD36
AKIP1 KCNJ8 PSMA1 SLC40A1 ARF6 TMEM51 DARS1 MED16 IL1B TMEM205 TAX1BP1 PRR12 UTRN SLC25A38 BLOC1S6 ZWILCH FAM32A MAP3K6 MRPS22 MRM3 BCHE ZBTB34 VPS53 MAMDC2 SHISA3
RNASEH2B CSRP2 ABRAXAS2 PPP1R14B CNDP2 IREB2 SMPD2 RBMS2 MAP7D1 PURA THUMPD3 WAPL RWDD4 TCP11L2 GTF3C2 BORCS5 RPS20 SPP1 PRADC1 HMCN1 POMC MMP14 SNUPN ARL6 CRNN
PLAA UBA1 C11orf91 PIPOX EPCAM SPTLC2 NUF2 FZD2 BEND3 ZFP36L1 SEC24C KIF9 MRPL38 PRTG PSMA3 ETL4 RPL7 ZNF606 CCAR2 SDR39U1 MAP1A DPPA5 MFAP1 FHOD3 SSH1
NDC1 PLEKHG5 ARF4 ARL4C ZNF595 RNF141 HELLS TSHR NTAQ1 TBC1D7 PSMB6 NOP58 ACCS CARS2 MAN2C1 INTS8 HCK PAIP2B ZNF329 CCNL1 OSR2 SVIL VMA22 KMT2E PKP4
SRSF1 RACK1 HAX1 ZNF354A SLC12A7 ZNF335 SFN STAC LCP2 CACUL1 FBXO6 RRAGB ARHGEF3 LRRC1 GTF3A FMNL2 SLC1A3 SNRNP200 WEE1 NFIB INHA ADRB3 EPB41L2 RPS16 SEM1
NME5 AGK TEC AMOTL2 SPARCL1 ENOX2 CCT4 HSD3B7 NELFA NOL7 HNRNPA0 TRIM56 BMS1 SPRY1 COL14A1 WDHD1 TJP2 RTN4 RGL1 SLC7A1 LBR LAYN MIR365B CPPED1 VPS54
PARP14 RIC3 RNF13 COMMD2 EAF1 LRRC8D PLPP1 MAPK1 ATP5MK KANK2 SDHAF1 KIF11 UCKL1 NOM1 AGPAT2 PMP22 PIN4 TMEM151B RNF111 FADS6 RESF1 ZNF248 CHMP7 CDK6 PIGM
SYN3 LHPP GAN KRAS C5orf52 ETV4 BRPF1 REST AP3S2 SPNS3 MAPKAPK5 MZT2B NHSL1 TP53RK TNS1 ZDHHC6 RMP64 SERTAD2 CEND1 SNORA65 GPT2 MMRN2 TIA1 MMACHC PSTPIP1
SPRED2 DDB1 SPMIP5 NPEPL1 PSMC5 RPS26 RBM3 UPF2 FAM76A IFNAR2 TBL3 PSMB7 MRPL57 RPL22 URM1 TMEM185B NAA10 NEK5 NGDN GCLM ABCC10 TFAP2A PHRF1 LEPROTL1 TFPT
PTCH1 ZUP1 GLP1R SLC35F4 RPS14 PPP1R11 THAP12 ARHGAP5 TFAP2C RUNX1T1 MATN3 SKAP2 HSP90AB1 EMC7 PSRC1 PTK7 C19orf81 RPS15 CIROZ ADAMTS14 TSPAN5 CCDC86 PIF1 ERGIC1 ABL1
NSUN7 GOLGA4 SUPT20H TSKS QKI PFDN1 TMEM266 EXOSC3 BNIP2 USP48 LRIG1 LYPLA2 ATAD5 ATF4 PRPF18 GPIHBP1 PSMC1 NTF3 NANOG DDC S1PR2 SLC16A13 SLC25A40 HACD1 DPH3
UQCRQ SLC9A9 SLC39A4 ZNF212 DRG2 ACACA MIGA2 IFITM3 CCDC174 RAD9B CYB561D2 NFKBIA ETF1 SOCS3 DSP INSM2 NUP42 BCAS1 MIR1-2 RTRAF RPL10L ZFP28 TIMP3 DLGAP4 INSYN1
ZFP36 ZIC3 CXADR ZNF780B GGNBP1 SPINK1 TSC1 CDC37 SEC22B GPRC5A PGM1 ZMAT2 KIFBP EPHB3 UQCRFS1 PRKD3 ZMYND12 CALHM1 MIR23B TTC1 DYNC1I2 NPR1 ZSCAN26 IMMT RPS15A
ZKSCAN1 MORF4L1 CMTR1 CLSPN CBX4 MANSC1 AAR2 OR4D11 MIR181C POU4F2 AARS2 PIAS1 FAM149B1 ZFP41 SLC47A1 ABCD3 GMPPB RNF44 HEATR5A PTPN13 ADAMTS10 CREB3L2 RASA1 UBIAD1 FGFR1
SH2B1 DPAGT1 SALL1 EN2 HEMK2 DST CEP120 NT5C3A PSMB3 RAD51AP1 MED8 NSL1 ALPL TRAP1 THAP11 DZANK1 IFNA13 GCM2 RPS6KA4 PSMC3 BCL2L1 ARHGEF12 PTN ARMCX1 TUT4
CABP4 CCNI TM9SF4 DDHD2 SLC29A4 WDR5 SRGAP3 TFE3 WDR5B USP28 ZBP1 SIM1 C1orf146 ACTR5 RAB3IP PPP1R15B NOL4 E2F7 MACO1 SLC44A3 ELAVL2 POP1 PITPNC1 METTL16 COG5
ZFHX3 DTWD1 SMAD6 HSPA1B CCDC88C SESN3 SLC32A1 CEP15 CSRP1 ERLIN1 UBR5 ARAP3 CDS1 PPP1R7 DUS3L BUD31 C8orf48 ABTB3 PSME4 GSTT2 CCDC171 BBC3 NR5A2 AP3M1 SPDEF
ZNF239 HUS1 ARL1 DDX28 IL22RA1 TRNAU1AP RAB2B H2BC8 TACSTD2 RGS9 BORCS7 GALNT2 MED18 DAP SOX21 PLXNB2 CTLA4 UPP1 YWHAQ ATOH1 COQ5 EDN1 RAB3IL1 TAF8 PRPS1
SMIM8 MEX3B SUCLG1 TTC29 LAPTM4A LANCL1 MEOX1 FIG4 TSHZ2 COX6A1 GOSR1 ATG5 NIPA1 EXOC6B SNRPB2 RPE65 TOMM34 KIT INTS1 UXT TOB1 TMEM132D RPL23 SGMS2 RBP1
SNORA78 ALDH1B1 POP5 WNT10A RAP1B RPS18 GUCY2EP BAIAP2 PDHB NR2C2 ZNF317 BTD PLCB4 KPNB1 RAD54L CTNNBL1 DHX16 FLNB SMAD3 BTBD9 EIF3D PLEKHS1 EIF4E TBCA PBDC1
APOD SH3PXD2A IPO7 NYNRIN DNASE1L3 EPHB2 PTEN DBNL GCLC MRPL24 CHMP4B AARD UBE2QL1 MRPS14 TAX1BP3 NPL MAP3K14 MEIS2 DCT DHX9 SLC6A20 KLHL12 MREG PDE6D HARS1
RTF1 SPATA24 AIP PIK3R4 PON1 DMRT1 ARHGAP27 PLPP3 IPPK FAM120B TERF2 ADCK2 SPINK4 SOX2 NTNG2 CRYZ WDR12 PRICKLE3 PLEKHA2 ABCB4 CAPZA1 NMRAL1 CCDC28A CUEDC1 SF3A1
MSH6 INSYN2B AURKB SULT4A1 MRPL13 FBXO30 SURF6 PIGN CENPH SUCO GTF2F2 NDUFA9 GPHN CEMIP2 FIGNL1 SELENOK MINPP1 NR4A2 LMO2 CYB5D2 HTATIP2 PIGB NELFCD ABCD4 RNF138
MAT2B TMUB2 RAN PHTF1 ARID5B IKBKG ZFP82 JAM3 LRP10 TCP11L1 ARMC8 TRIM71 MOK MTA1 ANKRD40 ALDH1L1 CLMP JAG1 GOLPH3L ADPRH ASNSD1 DAPL1 DGKA PSMD1 RPL5
LNX2 SNX29 NRDC PRSS54 JDP2 KLF6 RAPGEF2 ASCC3 COMMD6 BNC2 CECR2 CREBL2 SRP14 ZC3H12B TBPL1 IFTAP NPRL3 TNFAIP6 SLU7 PEMT GOLM1 LPO ZNF394 TMEM242 LARP1
TGFBRAP1 ALG10B REEP3 PCDHB1 MIR183 VCF1 DPY30 GRAMD2B CCT5 CRLF3 VTI1B PGAP3 RABGAP1 CEP135 NYX JPH4 HRC GRSF1 LRRC9 EDNRA GDI2 OSGIN2 SSR2 SCAPER DDX18
ZBTB1 YJU2 ABCB8 TERF2IP DMTN MPZL3 IGFBP2 DVL3 MIER3 SMNDC1 TRMT9B LRRC34 CSRNP3 RNF8 MAK16 HNRNPAB TOP3B SSBP2 GRIN2A ABLIM1 MRPL35 DOCK9 FNDC3B PSME1 DZIP1L
VPS13D FANCL DAW1 TENT5C SOS1 TTLL8 BMPR2 DUSP6 RNH1 EDNRB FRY SACM1L FOXD3 CAPZB SMC1A EXOSC4 USP53 PRP4K IDNK FSTL4 KANK1 CAMTA2 MCTS2 SLC25A20 CC2D1B
VPS25 ATP6V0E1 HMGXB3 GPC4 EEF1B2 SSBP3 OTX2 SLC25A30 ARID4A CYRIA DIAPH1 TIMM17A HS6ST1 DYRK1A AHCY GEMIN4 GRAMD1B TAL2 ATR ZDHHC14 TLCD1 ZNF790 AKAP7 EIF5B DYNLRB1
CDKN2AIP RHOF

Gene list: ASH2L-23239880-MESC-MOUSE
Study: PMID:23239880
